Organism: Homo sapiens
Source: CellMarker 2.0
Tissue: Bone marrow
Condition: Colorectal Cancer

Marker genes (4):
- CD3: experiment (PMID 35422106)
- CD45RO: experiment (PMID 35422106)
- IL2RA (interleukin 2 receptor subunit alpha): reported as CD25; experiment (PMID 35422106)
- Ki67: experiment (PMID 35422106)

Cell type: Activated memory T cell, Bone marrow, Colorectal Cancer
Papers: Membrane marker selection for segmenting single cell spatial proteomics data. Nature communications 2022 (PMID 35422106)
